Cocaine Abuse
Homo sapiens, DisGeNET, curated associations

UMLS: C0009171
Class: Mental or Behavioral Dysfunction

Associated genes (127):
- DRD2 (dopamine receptor D2): score 0.54; CTD, PSYGENET; 14 papers
- SLC6A3 (solute carrier family 6 member 3): score 0.52; CTD, PSYGENET; 6 papers
- CARTPT (CART prepropeptide): score 0.51; CTD, PSYGENET; 3 papers
- DRD3 (dopamine receptor D3): score 0.50; CTD, PSYGENET; 6 papers
- HTR1B (5-hydroxytryptamine receptor 1B): score 0.50; CTD, PSYGENET; 3 papers
- BCHE (butyrylcholinesterase): score 0.34; CTD; 8 papers
- ADRA1A (adrenoceptor alpha 1A): score 0.31; PSYGENET; 1 papers
- BDNF (brain derived neurotrophic factor): score 0.31; CTD; 7 papers
- CNR1 (cannabinoid receptor 1): score 0.31; CTD; 3 papers
- ESR2 (estrogen receptor 2): score 0.31; CTD; 1 papers
- FOSB (FosB proto-oncogene, AP-1 transcription factor subunit): score 0.31; CTD; 4 papers
- GRM5 (glutamate metabotropic receptor 5): score 0.31; CTD; 1 papers
- HCRT (hypocretin neuropeptide precursor): score 0.31; CTD; 1 papers
- HTR2C (5-hydroxytryptamine receptor 2C): score 0.31; PSYGENET; 1 papers
- NR4A2 (nuclear receptor subfamily 4 group A member 2): score 0.31; PSYGENET; 1 papers
- PITX3 (paired like homeodomain 3): score 0.31; PSYGENET; 1 papers
- PLP1 (proteolipid protein 1): score 0.31; PSYGENET; 2 papers
- PRL (prolactin): score 0.31; CTD; 1 papers
- SLC6A4 (solute carrier family 6 member 4): score 0.31; CTD; 1 papers
- SNCA (synuclein alpha): score 0.31; CTD; 1 papers
- RECK (reversion inducing cysteine rich protein with kazal motifs): score 0.31; PSYGENET; 1 papers
- SIGMAR1 (sigma receptor chaperone 1): score 0.31; CTD; 2 papers
- ANKK1 (ankyrin repeat and kinase domain containing 1): score 0.31; PSYGENET; 1 papers
- RHOA (ras homolog family member A): score 0.30; CTD; 1 papers
- CALM1 (calmodulin 1): score 0.30; CTD; 1 papers
- CALM2 (calmodulin 2): score 0.30; CTD; 1 papers
- CAMK4 (calcium/calmodulin dependent protein kinase IV): score 0.30; CTD; 1 papers
- CAMK2A (calcium/calmodulin dependent protein kinase II alpha): score 0.30; CTD; 1 papers
- CAMK2B (calcium/calmodulin dependent protein kinase II beta): score 0.30; CTD; 1 papers
- RUNX2 (RUNX family transcription factor 2): score 0.30; CTD; 1 papers
- CCKBR (cholecystokinin B receptor): score 0.30; CTD; 1 papers
- SCARB1 (scavenger receptor class B member 1): score 0.30; CTD; 1 papers
- CES1 (carboxylesterase 1): score 0.30; CTD; 2 papers
- CHRM5 (cholinergic receptor muscarinic 5): score 0.30; CTD; 1 papers
- CHRNA4 (cholinergic receptor nicotinic alpha 4 subunit): score 0.30; PSYGENET; 1 papers
- COMT (catechol-O-methyltransferase): score 0.30; CTD; 1 papers
- CREB1 (cAMP responsive element binding protein 1): score 0.30; CTD; 3 papers
- CRH (corticotropin releasing hormone): score 0.30; CTD; 5 papers
- CRHBP (corticotropin releasing hormone binding protein): score 0.30; CTD; 1 papers
- CRHR1 (corticotropin releasing hormone receptor 1): score 0.30; CTD; 1 papers
- CRHR2 (corticotropin releasing hormone receptor 2): score 0.30; CTD; 1 papers
- DECR1 (2,4-dienoyl-CoA reductase 1): score 0.30; PSYGENET; 1 papers
- DNAH8 (dynein axonemal heavy chain 8): score 0.30; CTD; 1 papers
- DRD1 (dopamine receptor D1): score 0.30; CTD; 4 papers
- EGR1 (early growth response 1): score 0.30; CTD; 3 papers
- FDFT1 (farnesyl-diphosphate farnesyltransferase 1): score 0.30; CTD; 1 papers
- FGF2 (fibroblast growth factor 2): score 0.30; CTD; 1 papers
- FOS (Fos proto-oncogene, AP-1 transcription factor subunit): score 0.30; CTD; 3 papers
- GABBR1 (gamma-aminobutyric acid type B receptor subunit 1): score 0.30; CTD; 1 papers
- GABRA2 (gamma-aminobutyric acid type A receptor subunit alpha2): score 0.30; CTD; 2 papers
- GABRG2 (gamma-aminobutyric acid type A receptor subunit gamma2): score 0.30; CTD; 1 papers
- GAD1 (glutamate decarboxylase 1): score 0.30; CTD; 1 papers
- GAD2 (glutamate decarboxylase 2): score 0.30; CTD; 1 papers
- GDNF (glial cell derived neurotrophic factor): score 0.30; CTD; 2 papers
- GRIA1 (glutamate ionotropic receptor AMPA type subunit 1): score 0.30; CTD; 5 papers
- GRIA2 (glutamate ionotropic receptor AMPA type subunit 2): score 0.30; CTD; 1 papers
- GRIN1 (glutamate ionotropic receptor NMDA type subunit 1): score 0.30; CTD; 2 papers
- NR3C1 (nuclear receptor subfamily 3 group C member 1): score 0.30; CTD; 2 papers
- HCRTR1 (hypocretin receptor 1): score 0.30; CTD; 3 papers
- HTR1A (5-hydroxytryptamine receptor 1A): score 0.30; CTD; 1 papers
- HTR2A (5-hydroxytryptamine receptor 2A): score 0.30; CTD; 3 papers
- ILK (integrin linked kinase): score 0.30; CTD; 2 papers
- JUND (JunD proto-oncogene, AP-1 transcription factor subunit): score 0.30; CTD; 1 papers
- SMAD1 (SMAD family member 1): score 0.30; CTD; 1 papers
- SMAD3 (SMAD family member 3): score 0.30; CTD; 1 papers
- SMAD5 (SMAD family member 5): score 0.30; CTD; 1 papers
- MECP2 (methyl-CpG binding protein 2): score 0.30; CTD; 1 papers
- NGF (nerve growth factor): score 0.30; CTD; 1 papers
- NPY (neuropeptide Y): score 0.30; CTD; 1 papers
- NPY2R (neuropeptide Y receptor Y2): score 0.30; CTD; 1 papers
- NRGN (neurogranin): score 0.30; PSYGENET; 1 papers
- NTRK2 (neurotrophic receptor tyrosine kinase 2): score 0.30; CTD; 2 papers
- OPRK1 (opioid receptor kappa 1): score 0.30; CTD; 2 papers
- OPRM1 (opioid receptor mu 1): score 0.30; CTD; 3 papers
- PDYN (prodynorphin): score 0.30; CTD; 4 papers
- POMC (proopiomelanocortin): score 0.30; CTD; 4 papers
- MAPK1 (mitogen-activated protein kinase 1): score 0.30; CTD; 2 papers
- MAPK3 (mitogen-activated protein kinase 3): score 0.30; CTD; 1 papers
- SLC1A2 (solute carrier family 1 member 2): score 0.30; CTD; 1 papers
- SMARCA4 (SWI/SNF related BAF chromatin remodeling complex subunit ATPase 4): score 0.30; CTD; 1 papers
- TACR3 (tachykinin receptor 3): score 0.30; CTD; 1 papers
- TYK2 (tyrosine kinase 2): score 0.30; CTD; 1 papers
- CES2 (carboxylesterase 2): score 0.30; CTD; 1 papers
- RPS6KA5 (ribosomal protein S6 kinase A5): score 0.30; CTD; 1 papers
- HOMER2 (homer scaffold protein 2): score 0.30; CTD; 1 papers
- HOMER1 (homer scaffold protein 1): score 0.30; CTD; 2 papers
- HDAC4 (histone deacetylase 4): score 0.30; CTD; 1 papers
- HDAC5 (histone deacetylase 5): score 0.30; CTD; 1 papers
- GPHN (gephyrin): score 0.30; CTD; 1 papers
- EHMT2 (euchromatic histone lysine methyltransferase 2): score 0.30; CTD; 1 papers
- ARC (activity regulated cytoskeleton associated protein): score 0.30; CTD; 1 papers
- APOL2 (apolipoprotein L2): score 0.30; CTD; 1 papers
- GPSM1 (G protein signaling modulator 1): score 0.30; CTD; 1 papers
- AGO2 (argonaute RISC catalytic component 2): score 0.30; CTD; 1 papers
- KLHL5 (kelch like family member 5): score 0.30; CTD; 1 papers
- GHRL (ghrelin and obestatin prepropeptide): score 0.30; CTD; 1 papers
- PRMT6 (protein arginine methyltransferase 6): score 0.30; CTD; 1 papers
- TENM3 (teneurin transmembrane protein 3): score 0.30; CTD; 1 papers
- SMURF1 (SMAD specific E3 ubiquitin protein ligase 1): score 0.30; CTD; 1 papers
- LRRC7 (leucine rich repeat containing 7): score 0.30; CTD; 1 papers
- SYT13 (synaptotagmin 13): score 0.30; CTD; 1 papers
- GCC1 (GRIP and coiled-coil domain containing 1): score 0.30; CTD; 1 papers
- ICE2 (interactor of little elongation complex ELL subunit 2): score 0.30; CTD; 1 papers
- MANEA (mannosidase endo-alpha): score 0.30; CTD; 2 papers
- SRCIN1 (SRC kinase signaling inhibitor 1): score 0.30; CTD; 1 papers
- COL21A1 (collagen type XXI alpha 1 chain): score 0.30; CTD; 1 papers
- ATP9B (ATPase phospholipid transporting 9B): score 0.30; CTD; 1 papers
- CCSER1 (coiled-coil serine rich protein 1): score 0.30; CTD; 1 papers
- MIR130A (microRNA 130a): score 0.30; CTD; 1 papers
- MIR136 (microRNA 136): score 0.30; CTD; 1 papers
- MIR137 (microRNA 137): score 0.30; CTD; 1 papers
- MIR138-1 (microRNA 138-1): score 0.30; CTD; 1 papers
- MIR154 (microRNA 154): score 0.30; CTD; 1 papers
- MIR186 (microRNA 186): score 0.30; CTD; 1 papers
- MIR212 (microRNA 212): score 0.30; CTD; 2 papers
- MIR181A1 (microRNA 181a-1): score 0.30; CTD; 1 papers
- MIR148B (microRNA 148b): score 0.30; CTD; 1 papers
- MIR324 (microRNA 324): score 0.30; CTD; 1 papers
- MIR337 (microRNA 337): score 0.30; CTD; 1 papers
- MIR376C (microRNA 376c): score 0.30; CTD; 1 papers
- MIR369 (microRNA 369): score 0.30; CTD; 1 papers
- MIR380 (microRNA 380): score 0.30; CTD; 1 papers
- MIR384 (microRNA 384): score 0.30; CTD; 1 papers
- MIR488 (microRNA 488): score 0.30; CTD; 1 papers
- NPS (neuropeptide S): score 0.30; CTD; 3 papers
- MIR665 (microRNA 665): score 0.30; CTD; 1 papers
- MIR301B (microRNA 301b): score 0.30; CTD; 1 papers
